lipoprotein biosynthetic process
Homo sapiens, Gene Ontology annotations

The chemical reactions and pathways resulting in the formation of any conjugated, water-soluble protein in which the covalently attached nonprotein group consists of a lipid or lipids.

Identifier: GO:0042158
Synonyms: lipoprotein anabolism; lipoprotein biosynthesis; lipoprotein formation; lipoprotein synthesis
Parent terms: is a macromolecule biosynthetic process; is a lipoprotein metabolic process
Child terms with annotated genes: protein lipidation (32)
Aspect: biological process
Evidence codes: IDA direct assay; IEA electronic annotation

Genes annotated directly (2):
- APOE (apolipoprotein E): involved in, IDA PMID:23620513
- ABCA1 (ATP binding cassette subfamily A member 1): involved in, IEA

Further genes annotated to more specific terms (32):
ALOX12B, ATG16L1, ATG7, CLIP3, GLUL, GOLGA7, GPLD1, IRGM, MBOAT4, NMT1, NMT2, PORCN, PPM1A, PPM1B, SELENOK, UGCG, ZDHHC11, ZDHHC12, ZDHHC14, ZDHHC15, ZDHHC17, ZDHHC18, ZDHHC19, ZDHHC2, ZDHHC21,
ZDHHC22, ZDHHC23, ZDHHC3, ZDHHC5, ZDHHC7, ZDHHC8, ZDHHC9
